Compound: PD232484
Species: Homo sapiens
Database: Probes & Drugs

Targets (5):
- CYP1A2 (cytochrome P450 family 1 subfamily A member 2): biochemical pActivity 5.85
- ALDH1A1 (aldehyde dehydrogenase 1 family member A1): biochemical pActivity 4.4
- IMPA1 (inositol monophosphatase 1): biochemical pActivity 4.55
- CYP2C19 (cytochrome P450 family 2 subfamily C member 19): biochemical pActivity 5.1
- CYP2C9 (cytochrome P450 family 2 subfamily C member 9): biochemical pActivity 4.9
